ZNF714
Homo sapiens, miEAA, miRTarBase mature

microRNAs (12):
hsa-miR-155-5p, hsa-miR-548t-5p, hsa-miR-548ah-5p, hsa-miR-3919, hsa-miR-548az-5p, hsa-miR-769-5p, hsa-miR-331-3p, hsa-miR-4786-5p, hsa-miR-3678-3p, hsa-miR-222-3p, hsa-miR-2467-3p, hsa-miR-3609
